microRNA set: RP1-278E11.3
Species: Homo sapiens
Database: miEAA, NPInter mature

microRNAs (2):
hsa-miR-149-3p, hsa-miR-377-3p
